Organism: Homo sapiens
Source: HGNC gene groups

Mitogen-activated protein kinases (8):
MAP4K1 MAP4K2 MAP4K3 MAP4K4 MAP4K5 MINK1 NRK TNIK

Myosin heavy chains, class III (2):
- MYO3A (myosin IIIA)
- MYO3B (myosin IIIB)

OXSR1/STK39 (2):
OXSR1, STK39

SLK/STK10 (2):
SLK STK10

TAO (3):
TAOK1, TAOK2, TAOK3

MST (5):
STK24 STK25 STK26 STK3 STK4

Gene group: Germinal centre like kinase family
The STE20 related kinases are divided into two major groups based on the location of the catalytic domain: 5′ or N-terminal for the germinal center like kinases (GCKs) and 3′ or C-terminal for the p21-activated kinases (PAKs). References: PMID:19399514.
Identifier: HGNC group 3773
Parent terms: subgroup of STE20 kinase family
Child terms with annotated genes: Mitogen-activated protein kinase kinase kinase kinases (MAP4K) (8); Myosin heavy chains, class III (MYO3) (2); OXSR1/STK39 kinase family (2); SLK/STK10 kinase family (2); TAO kinase family (TAOK) (3); MST kinase family (MST) (5)
